Relations of Homo sapiens RPS19 in curated interaction databases, through Pathway Commons

RPS19 interacts with AAR2 (BioGRID) [PMID 28515276]; AATF (BioGRID) [PMID 31363146, 33961781]; ABT1 (BioGRID) [PMID 33961781]; ACAA1 (BioGRID) [PMID 22939629]; ACE2 (BioGRID) [PMID 36057605]; ACTB (IntAct) [PMID 15047060]; AKAP17A (BioGRID) [PMID 33961781]; ANAPC5 (BioGRID) [PMID 35831314]; ANLN (BioGRID) [PMID 31586073]; ANXA1 (IntAct) [PMID 15047060]; ANXA2 (IntAct) [PMID 15047060]; ANXA6 (IntAct) [PMID 15047060]; APP (BioGRID) [PMID 21244100, 21832049]; ARAF (BioGRID) [PMID 29777862]; ARIH2 (BioGRID) [PMID 31253590]; ARL6 (BioGRID) [PMID 35844135]; ARRB2 (IntAct/BioGRID) [PMID 17620599]; ASCC2 (BioGRID) [PMID 26344197]; ASXL1 (BioGRID) [PMID 36180891]; ASXL2 (BioGRID) [PMID 36180891]; ASXL3 (BioGRID) [PMID 36180891]; ATG13 (BioGRID) [PMID 35271311]; ATG4B (BioGRID) [PMID 35271311]; ATP1B1 (BioGRID) [PMID 26344197]; ATP1B3 (BioGRID) [PMID 26344197].
RPS19 interacts with ATP5F1A (IntAct) [PMID 15047060]; ATXN1 (IntAct) [PMID 32814053]; ATXN2L (BioGRID) [PMID 24981860]; ATXN3 (BioGRID) [PMID 30455355]; AURKA (BioGRID) [PMID 23443559]; AURKB (BioGRID) [PMID 31586073]; BAP1 (BioGRID) [PMID 35446349]; BAZ1B (BioGRID) [PMID 33961781]; BIRC3 (BioGRID) [PMID 30948266]; BMS1 (BioGRID) [PMID 33961781]; BOP1 (BioGRID) [PMID 33961781]; BPTF (BioGRID) [PMID 35831314]; BRCA1 (BioGRID) [PMID 26831064]; BRD4 (BioGRID) [PMID 31239290]; BTF3 (BioGRID) [PMID 33644029]; BYSL (BioGRID) [PMID 33961781, 35271311]; BZW1 (BioGRID) [PMID 35831314]; C1orf35 (BioGRID) [PMID 24981860, 33961781]; C5AR1 (HPRD) [PMID 11733378]; CAND1 (IntAct/BioGRID) [PMID 21145461]; CAPRIN1 (BioGRID) [PMID 35271311]; CAPZB (BioGRID) [PMID 35271311]; CBL (BioGRID) [PMID 19380743]; CBX4 (BioGRID) [PMID 24981860]; CBX6 (BioGRID) [PMID 33961781].
RPS19 interacts with CCDC137 (BioGRID) [PMID 33961781]; CCDC59 (BioGRID) [PMID 33961781]; CCDC8 (BioGRID) [PMID 24711643]; CCNF (BioGRID) [PMID 36114006]; CCNT1 (IntAct/BioGRID) [PMID 24981860]; CD4 (IntAct/BioGRID) [PMID 15047060]; CD81 (BioGRID) [PMID 23463506]; CDK2 (BioGRID) [PMID 21319273]; CDK9 (BioGRID) [PMID 24981860, 26209609]; CEBPZ (BioGRID) [PMID 33961781]; CEP250 (BioGRID) [PMID 23443559]; CFTR (IntAct) [PMID 29924966, 36012204]; CHD3 (BioGRID) [PMID 28977666]; CHD4 (BioGRID) [PMID 28977666]; CHERP (BioGRID) [PMID 33961781]; CHMP4B (BioGRID) [PMID 31586073]; CHMP4C (BioGRID) [PMID 31586073]; CIC (BioGRID) [PMID 29844126]; CIT (BioGRID) [PMID 31586073]; CMSS1 (BioGRID) [PMID 33961781]; CMTR1 (BioGRID) [PMID 30320910]; CNBP (IntAct/BioGRID) [PMID 17353931]; COPS3 (BioGRID) [PMID 35831314]; COPS5 (IntAct/BioGRID) [PMID 21145461, 35831314]; CPEB1 (IntAct/BioGRID) [PMID 35140242].
RPS19 interacts with CPSF7 (BioGRID) [PMID 22939629, 24981860]; CRK (BioGRID) [PMID 19380743]; CSAG1 (IntAct) [PMID 32761762]; CSAG2 (IntAct) [PMID 32761762]; CSAG3 (IntAct) [PMID 32761762]; CSNK1D (BioGRID) [PMID 24981860]; CSNK2A1 (BioGRID) [PMID 35271311]; CSNK2A2 (BioGRID) [PMID 35271311]; CTBP1 (IntAct) [PMID 31041561]; CTCF (BioGRID) [PMID 33961781, 35271311]; CTTN (BioGRID) [PMID 24981860]; CUL1 (IntAct/BioGRID) [PMID 21145461]; CUL3 (IntAct/BioGRID) [PMID 21145461, 35563538]; CUL5 (IntAct/BioGRID) [PMID 21145461]; CYLD (BioGRID) [PMID 27591049]; DAXX (BioGRID) [PMID 33961781]; DCAF13 (BioGRID) [PMID 24981860]; DDRGK1 (BioGRID) [PMID 32807901]; DDX10 (BioGRID) [PMID 33961781]; DDX18 (BioGRID) [PMID 33961781]; DDX21 (BioGRID) [PMID 33961781, 35271311]; DDX24 (BioGRID) [PMID 33961781, 35864588]; DDX27 (BioGRID) [PMID 33961781]; DDX31 (BioGRID) [PMID 33961781]; DDX3X (IntAct/BioGRID) [PMID 15047060, 35831314].
RPS19 interacts with DDX42 (BioGRID) [PMID 24981860]; DDX5 (IntAct) [PMID 15047060]; DDX50 (BioGRID) [PMID 33961781]; DDX54 (BioGRID) [PMID 33961781]; DDX55 (BioGRID) [PMID 33961781]; DDX56 (BioGRID) [PMID 24981860, 33961781]; DDX6 (IntAct/BioGRID) [PMID 26184334, 35271311]; DHRS2 (IntAct) [PMID 15047060]; DHX30 (BioGRID) [PMID 33961781]; DHX36 (BioGRID) [PMID 33961781]; DHX57 (BioGRID) [PMID 33961781]; DIMT1 (BioGRID) [PMID 33961781]; DKC1 (BioGRID) [PMID 33961781]; DNAJA1 (BioGRID) [PMID 35831314]; DNAJA2 (BioGRID) [PMID 35831314]; DNAJC2 (BioGRID) [PMID 35271311]; DRG1 (BioGRID) [PMID 35271311]; ECT2 (BioGRID) [PMID 31586073]; EEF1A1 (BioGRID) [PMID 22939629]; EEF1B2 (IntAct) [PMID 15047060]; EEF1G (BioGRID) [PMID 35831314]; EEF2 (BioGRID) [PMID 22939629]; EFTUD2 (BioGRID) [PMID 28515276]; EHMT1 (BioGRID) [PMID 35831314]; EIF1B (IntAct) [PMID 17353931].
RPS19 interacts with EIF2A (BioGRID) [PMID 22863883]; EIF2S2 (BioGRID) [PMID 27082860]; EIF2S3 (BioGRID) [PMID 35271311]; EIF3B (IntAct/BioGRID) [PMID 15047060, 35271311]; EIF3C (IntAct) [PMID 15047060]; EIF3D (IntAct) [PMID 15047060]; EIF3E (IntAct/BioGRID) [PMID 15047060, 22863883, 26496610]; EIF3I (IntAct) [PMID 15047060]; EIF3K (IntAct) [PMID 15047060]; EIF3M (IntAct) [PMID 15047060]; EIF4A2 (IntAct) [PMID 15047060]; EIF4B (BioGRID) [PMID 29228324]; EIF4G1 (BioGRID) [PMID 24248602]; EIF5 (BioGRID) [PMID 35271311]; EIF5A (BioGRID) [PMID 24981860]; EMC9 (BioGRID) [PMID 35271311]; EML4 (BioGRID) [PMID 35831314]; ENO1 (IntAct) [PMID 15047060]; ENY2 (BioGRID) [PMID 35271311]; EPB41L2 (BioGRID) [PMID 35831314]; EPB41L4B (BioGRID) [PMID 33961781]; EPB41L5 (BioGRID) [PMID 33961781]; EWSR1 (BioGRID) [PMID 24999758]; EZH2 (BioGRID) [PMID 36517590]; FAM111B (BioGRID) [PMID 33961781].
RPS19 interacts with FAM76B (BioGRID) [PMID 24981860]; FANCD2 (BioGRID) [PMID 31180492]; FARP2 (BioGRID) [PMID 33961781]; FARS2 (BioGRID) [PMID 33961781]; FARSB (IntAct) [PMID 15047060]; FAU (IntAct/BioGRID) [PMID 22863883, 25901680, 29143818]; FBL (BioGRID) [PMID 33961781]; FBP1 (BioGRID) [PMID 32041737]; FBXW7 (BioGRID) [PMID 33658012]; FGF13 (BioGRID) [PMID 33961781]; FGF2 (IntAct/BioGRID/HPRD) [PMID 11716516]; FHIP2B (IntAct) [PMID 34882091]; FIP1L1 (BioGRID) [PMID 24981860]; FMR1 (IntAct) [PMID 32525608]; FN1 (BioGRID) [PMID 19738201]; FNBP1 (BioGRID) [PMID 35831314]; FTSJ3 (BioGRID) [PMID 33961781]; FZR1 (BioGRID) [PMID 33306668]; G3BP1 (BioGRID) [PMID 35271311]; G3BP2 (BioGRID) [PMID 35271311, 35831314]; GABARAPL1 (IntAct) [PMID 20562859]; GABARAPL2 (IntAct) [PMID 20562859]; GAPDH (IntAct) [PMID 15047060]; GAR1 (BioGRID) [PMID 33961781]; GH1 (IntAct) [PMID 17353931].
RPS19 interacts with GLE1 (BioGRID) [PMID 33961781]; GLYR1 (BioGRID) [PMID 33961781]; GNAI2 (IntAct) [PMID 15047060]; GNL2 (BioGRID) [PMID 33961781]; GPATCH11 (BioGRID) [PMID 33961781]; GPS1 (BioGRID) [PMID 35831314]; GRB2 (BioGRID) [PMID 19380743]; GSK3A (IntAct/BioGRID) [PMID 30824926]; GSPT1 (BioGRID) [PMID 35271311]; GTF2F1 (BioGRID) [PMID 35831314]; GTPBP4 (BioGRID) [PMID 33961781]; GZF1 (BioGRID) [PMID 33961781]; H1-1 (BioGRID) [PMID 33961781]; H1-10 (BioGRID) [PMID 33961781]; H1-2 (BioGRID) [PMID 33961781]; H1-3 (BioGRID) [PMID 33961781]; H1-4 (IntAct/BioGRID) [PMID 28514442, 33961781]; H1-5 (IntAct/BioGRID) [PMID 30021884, 33961781]; H1-6 (BioGRID) [PMID 33961781]; H2AC11 (BioGRID) [PMID 33961781]; H2AC13 (BioGRID) [PMID 33961781]; H2AC15 (BioGRID) [PMID 33961781]; H2AC16 (BioGRID) [PMID 33961781]; H2AC17 (BioGRID) [PMID 33961781]; H2AC20 (BioGRID) [PMID 33961781].
RPS19 interacts with H2AC21 (BioGRID) [PMID 33961781]; H2AC4 (BioGRID) [PMID 33961781]; H2AC8 (BioGRID) [PMID 33961781]; H2BC10 (IntAct) [PMID 15047060]; H2BC4 (IntAct) [PMID 15047060]; H2BC6 (IntAct) [PMID 15047060]; H2BC7 (IntAct) [PMID 15047060]; H2BC8 (IntAct) [PMID 15047060]; H3-3A (BioGRID) [PMID 35831314]; H3-3B (BioGRID) [PMID 35831314]; H4C1 (BioGRID) [PMID 30804502]; H4C11 (BioGRID) [PMID 30804502]; H4C12 (BioGRID) [PMID 30804502]; H4C13 (BioGRID) [PMID 30804502]; H4C14 (BioGRID) [PMID 30804502]; H4C15 (BioGRID) [PMID 30804502]; H4C16 (BioGRID) [PMID 30804502]; H4C2 (BioGRID) [PMID 30804502]; H4C3 (BioGRID) [PMID 30804502]; H4C4 (BioGRID) [PMID 30804502]; H4C5 (BioGRID) [PMID 30804502]; H4C6 (BioGRID) [PMID 30804502]; H4C8 (BioGRID) [PMID 30804502]; H4C9 (BioGRID) [PMID 30804502]; HADHA (BioGRID) [PMID 35831314].
RPS19 interacts with HDAC1 (BioGRID) [PMID 35831314]; HDAC4 (BioGRID) [PMID 27684187]; HDAC6 (BioGRID) [PMID 35676659]; HERC2 (BioGRID) [PMID 29511261]; HEXIM1 (IntAct/BioGRID) [PMID 24981860, 29845934]; HEY1 (BioGRID) [PMID 27129302]; HJURP (BioGRID) [PMID 33961781]; HMGB1 (IntAct/BioGRID) [PMID 29721183]; HMGB2 (BioGRID) [PMID 35271311]; HNF4A (BIND) [PMID 14988562]; HNRNPA1 (IntAct) [PMID 15047060]; HNRNPA2B1 (IntAct/BioGRID) [PMID 15047060, 22939629]; HNRNPC (BioGRID) [PMID 35831314]; HNRNPD (IntAct) [PMID 15047060]; HNRNPH1 (IntAct) [PMID 15047060]; HNRNPR (BioGRID) [PMID 33961781]; HNRNPU (IntAct/BioGRID) [PMID 26496610]; HP1BP3 (BioGRID) [PMID 33961781]; HSP90AA1 (IntAct) [PMID 15047060]; HSP90AB1 (IntAct) [PMID 15047060]; HSPA1A (BioGRID) [PMID 32687490]; HSPA1B (BioGRID) [PMID 32687490]; HSPA5 (BioGRID) [PMID 36042349]; HSPA7 (BioGRID) [PMID 32687490]; HSPA8 (IntAct/BioGRID) [PMID 15047060, 32687490].
RPS19 interacts with HSPD1 (IntAct) [PMID 15047060]; HTT (IntAct) [PMID 32814053]; HUWE1 (BioGRID) [PMID 25147182]; ICAM1 (BioGRID) [PMID 23463506]; IGSF8 (BioGRID) [PMID 23463506]; IKBKE (IntAct) [PMID 17353931]; ILF3 (BioGRID) [PMID 35271311]; IMP3 (BioGRID) [PMID 33961781]; IMP4 (BioGRID) [PMID 33961781]; INPPL1 (BioGRID) [PMID 19380743]; ITFG1 (BioGRID) [PMID 25437307]; ITGA4 (BioGRID) [PMID 22623428]; JUN (IntAct) [PMID 25609649]; JUP (BioGRID) [PMID 27684187]; KAT6A (BioGRID) [PMID 36180891]; KIF14 (BioGRID) [PMID 31586073]; KIF20A (BioGRID) [PMID 31586073]; KIF21A (BioGRID) [PMID 35831314]; KIF23 (BioGRID) [PMID 31586073]; KLF4 (IntAct/BioGRID) [PMID 35140242]; KLHDC4 (BioGRID) [PMID 26344197]; KNOP1 (BioGRID) [PMID 33961781]; KPNA1 (BioGRID) [PMID 26344197]; KPNA3 (BioGRID) [PMID 35831314]; KPNB1 (IntAct) [PMID 15047060].
RPS19 interacts with KRI1 (BioGRID) [PMID 33961781]; KRR1 (BioGRID) [PMID 33961781]; KRT17 (BioGRID) [PMID 29859926]; LARP1 (BioGRID) [PMID 33961781]; LARP1B (BioGRID) [PMID 33961781]; LARP4 (BioGRID) [PMID 35831314]; LARP7 (BioGRID) [PMID 29845934, 33961781]; LCK (IntAct) [PMID 15047060]; LIN28A (IntAct/BioGRID) [PMID 24981860]; LOXL2 (BioGRID) [PMID 31409639]; LRPAP1 (BioGRID) [PMID 24981860]; LRPPRC (IntAct) [PMID 15047060]; LRRC59 (BioGRID) [PMID 32788342]; LRRK2 (IntAct/BioGRID) [PMID 24725412, 31046837]; LTV1 (BioGRID) [PMID 33961781]; LUC7L (BioGRID) [PMID 33961781]; LYAR (BioGRID) [PMID 24981860, 33961781]; MACROH2A1 (BioGRID) [PMID 33961781]; MAGEB2 (IntAct/BioGRID) [PMID 17353931]; MAP1B (BioGRID) [PMID 35831314]; MAPT (IntAct) [PMID 26269332, 35063084]; MAX (BIND) [PMID 12808131]; MCM2 (BioGRID) [PMID 25963833]; MCTS1 (BioGRID) [PMID 35831314]; MECOM (BioGRID) [PMID 23858473].
RPS19 interacts with MECP2 (BioGRID) [PMID 24981860]; MEPCE (BioGRID) [PMID 24981860, 29845934]; METAP2 (BioGRID) [PMID 35271311]; METTL17 (BioGRID) [PMID 24981860, 33961781]; MEX3C (IntAct) [PMID 22863774]; MFAP1 (BioGRID) [PMID 24981860]; MME (IntAct) [PMID 15047060]; MOV10 (BioGRID) [PMID 33961781]; MPHOSPH10 (BioGRID) [PMID 33961781]; MRPL27 (BioGRID) [PMID 33961781]; MRPL53 (BioGRID) [PMID 22939629]; MRPS28 (BioGRID) [PMID 22939629]; MRRF (BioGRID) [PMID 22939629]; MTERF3 (BioGRID) [PMID 33961781]; MTF1 (BioGRID) [PMID 28416769]; MYBBP1A (BioGRID) [PMID 33961781]; MYC (BIND/BioGRID) [PMID 12808131, 29467282, 30415952, 35013218, 36424410]; MYCN (BioGRID) [PMID 35013218]; MYL12A (IntAct) [PMID 15047060]; MYL6 (IntAct) [PMID 15047060]; MYO18A (BioGRID) [PMID 35831314]; NAA40 (BioGRID) [PMID 33916271]; NAT10 (BioGRID) [PMID 33961781]; NCAPH (BioGRID) [PMID 35271311]; NCBP1 (IntAct) [PMID 32960270].
RPS19 interacts with NCBP3 (IntAct) [PMID 32960270]; NCL (IntAct/BioGRID) [PMID 15047060, 22939629, 33961781]; NDC80 (IntAct/BioGRID) [PMID 24981860]; NEDD1 (BioGRID) [PMID 23443559]; NFKB2 (IntAct) [PMID 14743216]; NFX1 (BioGRID) [PMID 17267499, 31059266]; NGDN (BioGRID) [PMID 33961781]; NIFK (BioGRID) [PMID 33961781]; NKRF (BioGRID) [PMID 33961781]; NLRP7 (BioGRID) [PMID 33838681]; NME2 (IntAct) [PMID 17353931]; NOC3L (BioGRID) [PMID 33961781]; NOC4L (BioGRID) [PMID 33961781]; NOL10 (BioGRID) [PMID 33961781]; NOL12 (BioGRID) [PMID 33961781]; NOM1 (BioGRID) [PMID 33961781]; NONO (BioGRID) [PMID 24981860]; NOP10 (BioGRID) [PMID 33961781]; NOP14 (BioGRID) [PMID 33961781]; NOP16 (BioGRID) [PMID 33961781]; NOP53 (BioGRID) [PMID 33961781]; NOP56 (BioGRID) [PMID 33961781]; NPM1 (IntAct/BioGRID) [PMID 15047060, 26496610, 35271311]; NQO1 (BioGRID) [PMID 22939629]; NSA2 (BioGRID) [PMID 33961781].
RPS19 interacts with NSD2 (BioGRID) [PMID 33961781]; NSRP1 (BioGRID) [PMID 24981860]; NT5C2 (BioGRID) [PMID 35831314]; NTN1 (BioGRID) [PMID 33961781]; NUDT21 (BioGRID) [PMID 24981860]; NUFIP2 (BioGRID) [PMID 24981860]; OASL (BioGRID) [PMID 33961781]; PAK1IP1 (BioGRID) [PMID 33961781]; PAK4 (IntAct) [PMID 29100370]; PAN2 (BioGRID) [PMID 23398456]; PDZD8 (BioGRID) [PMID 35271311]; PER2 (BioGRID) [PMID 35122331]; PHB1 (IntAct/BioGRID) [PMID 15047060, 27025967]; PIH1D1 (BioGRID) [PMID 28515276]; PIM1 (IntAct) [PMID 16266891]; PIN4 (BioGRID) [PMID 22939629]; PINX1 (IntAct/BioGRID) [PMID 17353931]; PLEK2 (BioGRID) [PMID 22939629]; PLEKHA4 (BioGRID) [PMID 31091453]; POP1 (BioGRID) [PMID 24981860, 33961781]; POT1 (BioGRID) [PMID 20811636]; POU2F1 (BioGRID) [PMID 27465491]; POU5F1 (BioGRID) [PMID 21151833]; PPAN (BioGRID) [PMID 33961781]; PPIL4 (BioGRID) [PMID 24981860].
RPS19 interacts with PPP1CC (BioGRID) [PMID 30344098]; PPP1R10 (BioGRID) [PMID 24981860]; PPP1R12A (BioGRID) [PMID 35831314]; PPP2R1A (BioGRID) [PMID 23443559]; PPT1 (BioGRID) [PMID 26217791]; PRC1 (BioGRID) [PMID 31586073]; PRDM15 (BioGRID) [PMID 33961781]; PRKN (BioGRID) [PMID 24244333, 32929329]; PRP4K (BioGRID) [PMID 24981860]; PRPF31 (IntAct/BioGRID) [PMID 27173435]; PRPF4 (BioGRID) [PMID 26344197]; PRPF40A (BioGRID) [PMID 24981860, 35831314]; PRPF8 (BioGRID) [PMID 28515276]; PSPC1 (BioGRID) [PMID 24981860, 35271311]; PURA (BioGRID) [PMID 33961781]; PURB (BioGRID) [PMID 33961781]; PYM1 (BioGRID) [PMID 22863883]; RACK1 (IntAct/BioGRID) [PMID 15047060, 25901680, 29143818, 35271311]; RAD21 (BioGRID) [PMID 22145905]; RAD51 (IntAct/BioGRID) [PMID 24981860]; RAD52 (IntAct/BioGRID) [PMID 19338310]; RAN (IntAct) [PMID 15047060]; RANBP2 (BioGRID) [PMID 35831314]; RARA (BioGRID) [PMID 26496610, 35271311]; RBM17 (BioGRID) [PMID 33961781].
RPS19 interacts with RBM19 (BioGRID) [PMID 33961781]; RBM25 (BioGRID) [PMID 24981860]; RBM28 (BioGRID) [PMID 33961781]; RBM39 (BioGRID) [PMID 28302793, 35271311]; RBM42 (BioGRID) [PMID 33961781, 35271311]; RBM45 (IntAct/BioGRID) [PMID 26979993]; RBM5 (BioGRID) [PMID 33961781]; RBM8A (BioGRID) [PMID 35271311]; RBMS1 (BioGRID) [PMID 22939629]; RC3H1 (BioGRID) [PMID 26170170, 30209976]; RC3H2 (BioGRID) [PMID 30209976]; RCHY1 (BioGRID) [PMID 34091597]; RCL1 (BioGRID) [PMID 24981860]; RECQL4 (BioGRID) [PMID 29229926]; REST (BioGRID) [PMID 27976729]; REXO4 (BioGRID) [PMID 33961781]; RFX5 (BioGRID) [PMID 22939629]; RIN3 (BioGRID) [PMID 32552912]; RIOK1 (BioGRID) [PMID 21081503]; RIOK3 (BioGRID) [PMID 35271311]; RNF113A (BioGRID) [PMID 35819319]; RNF123 (BioGRID) [PMID 29676528]; RNF2 (BioGRID) [PMID 24457600]; RNF31 (BioGRID) [PMID 27545878]; RO60 (BioGRID) [PMID 35831314].
RPS19 interacts with RPA3 (IntAct/BioGRID) [PMID 24981860]; RPF1 (BioGRID) [PMID 33961781]; RPL10 (IntAct/BioGRID) [PMID 26344197, 26496610, 33961781]; RPL10A (IntAct/BioGRID) [PMID 22939629, 25901680, 26344197, 29143818]; RPL10L (IntAct/BioGRID) [PMID 22939629, 25901680, 29143818]; RPL11 (IntAct/BioGRID) [PMID 15047060, 22939629, 25901680, 26344197, 29143818, 35271311]; RPL12 (BioGRID) [PMID 22939629, 26344197]; RPL13 (IntAct/BioGRID) [PMID 25901680, 26344197, 29143818]; RPL13A (IntAct/BioGRID) [PMID 25901680, 26344197, 29143818]; RPL14 (IntAct/BioGRID) [PMID 22939629, 25901680, 26344197, 29143818]; RPL15 (IntAct/BioGRID) [PMID 22939629, 25901680, 26344197, 29143818]; RPL17 (IntAct/BioGRID) [PMID 22939629, 25901680, 29143818, 33961781]; RPL18 (IntAct/BioGRID) [PMID 15047060, 22939629, 25901680, 26344197, 29143818]; RPL18A (IntAct/BioGRID) [PMID 22939629, 25901680, 26344197, 29143818]; RPL19 (IntAct/BioGRID) [PMID 22939629, 25901680, 26344197, 29143818, 33961781, 35271311]; RPL21 (IntAct/BioGRID) [PMID 22939629, 25901680, 26344197, 29143818]; RPL22 (IntAct/BioGRID) [PMID 15047060, 22939629, 25901680, 26344197, 29143818]; RPL23 (IntAct/BioGRID) [PMID 22939629, 25901680, 26344197, 29143818]; RPL23A (IntAct/BioGRID) [PMID 22939629, 24981860, 25901680, 26344197, 29143818, 33961781]; RPL24 (IntAct/BioGRID) [PMID 22939629, 25901680, 26344197, 29143818]; RPL26 (IntAct/BioGRID) [PMID 25901680, 26344197, 29143818, 33961781]; RPL26L1 (BioGRID) [PMID 33961781]; RPL27 (IntAct/BioGRID) [PMID 25901680, 26344197, 29143818]; RPL27A (IntAct/BioGRID) [PMID 25901680, 26344197, 29143818]; RPL28 (IntAct/BioGRID) [PMID 22863883, 25901680, 26344197, 29143818].
RPS19 interacts with RPL29 (IntAct) [PMID 25901680, 29143818]; RPL3 (IntAct/BioGRID) [PMID 25901680, 26344197, 29143818, 33961781]; RPL30 (IntAct/BioGRID) [PMID 25901680, 26344197, 29143818]; RPL31 (IntAct/BioGRID) [PMID 22939629, 25901680, 26344197, 29143818, 33961781]; RPL32 (IntAct) [PMID 25901680, 29143818]; RPL34 (IntAct) [PMID 25901680, 29143818]; RPL35 (IntAct/BioGRID) [PMID 22939629, 25901680, 26344197, 29143818, 33961781]; RPL35A (IntAct/BioGRID) [PMID 25901680, 26344197, 29143818]; RPL36 (IntAct/BioGRID) [PMID 25901680, 26344197, 29143818]; RPL36A (IntAct) [PMID 25901680, 29143818]; RPL36AL (BioGRID) [PMID 33961781]; RPL37 (IntAct) [PMID 25901680, 29143818]; RPL37A (IntAct/BioGRID) [PMID 22939629, 25901680, 26344197, 29143818]; RPL38 (IntAct/BioGRID) [PMID 22939629, 25901680, 26344197, 29143818]; RPL39 (IntAct) [PMID 25901680, 29143818]; RPL4 (IntAct/BioGRID) [PMID 22939629, 25901680, 26344197, 29143818, 35271311]; RPL41 (IntAct) [PMID 25901680, 29143818]; RPL5 (IntAct/BioGRID) [PMID 22939629, 25901680, 26344197, 29143818, 35271311]; RPL6 (IntAct/BioGRID) [PMID 22939629, 25901680, 26344197, 29143818]; RPL7 (IntAct/BioGRID) [PMID 15047060, 22939629, 25901680, 26344197, 29143818]; RPL7A (IntAct/BioGRID) [PMID 15047060, 22939629, 25901680, 26344197, 29143818]; RPL8 (IntAct/BioGRID) [PMID 25901680, 26344197, 29143818]; RPL9 (IntAct/BioGRID) [PMID 22939629, 25901680, 26344197, 29143818]; RPL9P7 (IntAct/BioGRID) [PMID 22939629, 25901680, 26344197, 29143818]; RPL9P8 (IntAct/BioGRID) [PMID 22939629, 25901680, 26344197, 29143818].
RPS19 interacts with RPLP0 (IntAct/BioGRID) [PMID 15047060, 26344197]; RPLP0P6 (BioGRID) [PMID 22939629]; RPLP1 (IntAct/BioGRID) [PMID 15047060, 22939629, 26344197]; RPLP2 (BioGRID) [PMID 26344197, 33961781]; RPS10 (IntAct/BioGRID) [PMID 15047060, 22863883, 22939629, 25901680, 26344197, 29143818 and 2 more]; RPS11 (IntAct/BioGRID) [PMID 20951136, 22939629, 25901680, 26344197, 29143818, 35271311]; RPS12 (IntAct/BioGRID) [PMID 15047060, 20951136, 22863883, 22939629, 26344197, 29143818 and 1 more]; RPS13 (IntAct/BioGRID) [PMID 15047060, 20951136, 22863883, 22939629, 25901680, 26344197 and 2 more]; RPS14 (IntAct/BioGRID) [PMID 20951136, 22863883, 22939629, 25901680, 26344197, 29143818 and 2 more]; RPS15 (IntAct/BioGRID) [PMID 22863883, 22939629, 25901680, 26344197, 29143818, 33961781 and 1 more]; RPS15A (IntAct/BioGRID) [PMID 22863883, 22939629, 25901680, 26344197, 29143818, 33961781 and 1 more]; RPS16 (IntAct/BioGRID) [PMID 20951136, 22863883, 22939629, 25901680, 26344197, 29143818 and 3 more]; RPS17 (IntAct/BioGRID) [PMID 20951136, 22863883, 25901680, 29143818, 33961781, 35831314]; RPS18 (IntAct/BioGRID) [PMID 15047060, 22863883, 25901680, 29143818, 33961781]; RPS19BP1 (HPRD) [PMID 16289379]; RPS2 (IntAct/BioGRID) [PMID 22863883, 22939629, 25901680, 26344197, 29143818, 33961781 and 1 more]; RPS20 (IntAct/BioGRID) [PMID 20951136, 22863883, 22939629, 25901680, 26344197, 29143818 and 2 more]; RPS21 (IntAct/BioGRID) [PMID 20951136, 22939629, 25901680, 29143818, 33961781, 35831314]; RPS23 (IntAct/BioGRID) [PMID 22863883, 22939629, 25901680, 26344197, 29143818, 33961781 and 1 more]; RPS24 (IntAct/BioGRID) [PMID 15047060, 22863883, 22939629, 25901680, 29143818, 33961781]; RPS25 (IntAct/BioGRID) [PMID 20951136, 22863883, 22939629, 25901680, 26344197, 29143818 and 2 more]; RPS26 (IntAct/BioGRID) [PMID 20951136, 22863883, 22939629, 25901680, 26344197, 29143818 and 1 more]; RPS26P11 (BioGRID) [PMID 33961781]; RPS27 (IntAct/BioGRID) [PMID 25901680, 26344197, 29143818, 35831314]; RPS27A (IntAct/BioGRID) [PMID 22939629, 25901680, 26344197, 29143818, 33961781].
RPS19 interacts with RPS28 (IntAct/BioGRID) [PMID 20951136, 22863883, 22939629, 25901680, 29143818, 35831314]; RPS29 (IntAct/BioGRID) [PMID 20951136, 22863883, 25901680, 29143818]; RPS3 (IntAct/BioGRID) [PMID 22863883, 22939629, 25901680, 26344197, 29143818, 33961781 and 1 more]; RPS3A (IntAct/BioGRID) [PMID 15047060, 22863883, 22939629, 25901680, 26344197, 29143818 and 2 more]; RPS4X (IntAct/BioGRID) [PMID 6188845, 15047060, 22863883, 22939629, 25901680, 26344197 and 2 more]; RPS4Y1 (BioGRID) [PMID 33961781]; RPS4Y2 (BioGRID) [PMID 33961781]; RPS5 (IntAct/BioGRID) [PMID 22863883, 22939629, 25901680, 26344197, 29143818, 33961781 and 1 more]; RPS6 (IntAct/BioGRID) [PMID 22863883, 22939629, 25901680, 26344197, 29143818, 33961781 and 1 more]; RPS6KB2 (BioGRID) [PMID 25324306]; RPS7 (IntAct/BioGRID) [PMID 15047060, 22863883, 22939629, 25901680, 26344197, 29143818 and 2 more]; RPS8 (IntAct/BioGRID) [PMID 15047060, 20951136, 22863883, 22939629, 25901680, 26344197 and 2 more]; RPS9 (IntAct/BioGRID) [PMID 15047060, 22863883, 22939629, 25901680, 26344197, 29143818 and 2 more]; RPSA (IntAct/BioGRID) [PMID 15047060, 22939629, 24981860, 25901680, 26344197, 29143818 and 2 more]; RPSA2 (BioGRID) [PMID 33961781]; RRBP1 (BioGRID) [PMID 22939629]; RRP12 (BioGRID) [PMID 33961781]; RRP15 (BioGRID) [PMID 33961781]; RRP1B (BioGRID) [PMID 33961781]; RRS1 (IntAct/BioGRID) [PMID 28514442, 33961781]; RSBN1 (BioGRID) [PMID 33961781]; RSL1D1 (BioGRID) [PMID 33961781]; RUFY1 (BioGRID) [PMID 36282215]; SART1 (BioGRID) [PMID 24981860]; SCAF11 (BioGRID) [PMID 33961781].
RPS19 interacts with SDAD1 (BioGRID) [PMID 33961781]; SEC61B (BioGRID) [PMID 35271311]; SERBP1 (BioGRID) [PMID 22863883]; SF3B1 (BioGRID) [PMID 33961781]; SF3B2 (BioGRID) [PMID 33961781]; SF3B4 (BioGRID) [PMID 33961781]; SFN (BioGRID) [PMID 17361185]; SFPQ (BioGRID) [PMID 24981860]; SHC1 (BioGRID) [PMID 19380743]; SIRT7 (BioGRID) [PMID 22586326]; SLC25A5 (BioGRID) [PMID 22939629]; SLX9 (BioGRID) [PMID 33961781]; SMARCA1 (BioGRID) [PMID 33961781]; SMARCA5 (BioGRID) [PMID 33961781, 35831314]; SMURF1 (BioGRID) [PMID 23184937]; SMURF2 (BioGRID) [PMID 33961781]; SNRNP70 (BioGRID) [PMID 29802200, 35831314]; SNRPA1 (BioGRID) [PMID 33961781]; SNW1 (IntAct) [PMID 20467437]; SOX2 (BioGRID) [PMID 21280222]; SP1 (IntAct/BioGRID) [PMID 35140242]; SP100 (IntAct/BioGRID) [PMID 24981860]; SPATS2L (BioGRID) [PMID 33961781]; SPDL1 (BioGRID) [PMID 30258100]; SPG21 (IntAct/BioGRID) [PMID 32296183].
RPS19 interacts with SPOP (BioGRID) [PMID 32905556]; SQSTM1 (BioGRID) [PMID 33545068]; SREK1 (BioGRID) [PMID 33961781]; SRP19 (BioGRID) [PMID 35271311]; SRP68 (BioGRID) [PMID 35271311]; SRP72 (BioGRID) [PMID 35271311]; SRP9 (BioGRID) [PMID 35271311]; SRPK2 (BioGRID) [PMID 33961781]; SRRM1 (BioGRID) [PMID 16159877]; SRRM2 (BioGRID) [PMID 16159877]; SRSF1 (BioGRID) [PMID 33961781]; SRSF4 (BioGRID) [PMID 33961781]; SRSF5 (BioGRID) [PMID 33961781]; SRSF6 (BioGRID) [PMID 33961781]; SRSF8 (BioGRID) [PMID 33961781]; SSB (BioGRID) [PMID 33961781, 35271311]; SSRP1 (IntAct) [PMID 15047060]; STAU1 (BioGRID) [PMID 33961781]; STAU2 (BioGRID) [PMID 33961781]; STIP1 (BioGRID) [PMID 33239621]; STT3B (BioGRID) [PMID 22939629]; STX7 (BioGRID) [PMID 22939629]; SUGP1 (BioGRID) [PMID 22939629]; SURF6 (BioGRID) [PMID 33961781]; TAF2 (BioGRID) [PMID 24981860].
RPS19 interacts with TBL2 (BioGRID) [PMID 22939629]; TENT4B (BioGRID) [PMID 33961781]; TFCP2 (BioGRID) [PMID 31501420]; THAP12 (BioGRID) [PMID 33961781]; THRAP3 (BioGRID) [PMID 26344197]; TIPARP (BioGRID) [PMID 35439318]; TNF (BioGRID) [PMID 27545878]; TNIP2 (BioGRID) [PMID 27609421]; TNPO1 (IntAct/BioGRID) [PMID 15047060, 35831314]; TOE1 (BioGRID) [PMID 33961781]; TOP1 (BioGRID) [PMID 24981860]; TOX4 (BioGRID) [PMID 24981860]; TP53 (BioGRID) [PMID 25144556]; TPR (BioGRID) [PMID 35831314]; TRAP1 (BioGRID) [PMID 24113185]; TRIM14 (BioGRID) [PMID 29053956]; TRIM25 (BioGRID) [PMID 29117863]; TRIM29 (BioGRID) [PMID 26381412]; TRIM31 (BioGRID) [PMID 34650049]; TRIM37 (BioGRID) [PMID 33194618]; TRIM67 (BioGRID) [PMID 36215168]; TRUB2 (BioGRID) [PMID 33961781]; TSPYL5 (IntAct/BioGRID) [PMID 24981860]; TSR1 (BioGRID) [PMID 22863883, 33961781, 35271311, 35831314]; TTF1 (BioGRID) [PMID 33961781].
RPS19 interacts with TUBA1A (IntAct) [PMID 15047060]; TUBA1B (BioGRID) [PMID 35831314]; TUBB (IntAct) [PMID 15047060]; TUBB3 (BioGRID) [PMID 35831314]; TUBB4B (BioGRID) [PMID 35831314]; TUBGCP2 (BioGRID) [PMID 23443559]; TUBGCP4 (BioGRID) [PMID 23443559]; TXNDC11 (BioGRID) [PMID 21988832]; U2SURP (BioGRID) [PMID 33961781, 35831314]; UBA52 (IntAct/BioGRID) [PMID 25901680, 26344197, 29143818]; UBB (IntAct/BioGRID) [PMID 15047060, 26344197]; UBC (BioGRID) [PMID 26344197]; UBE2O (BioGRID) [PMID 36273042]; UBL4A (BioGRID) [PMID 22939629, 23246001]; UBQLN1 (BioGRID) [PMID 33277362]; UBR4 (BioGRID) [PMID 35831314]; UFL1 (BioGRID) [PMID 32807901]; USP15 (BioGRID) [PMID 35831314]; USP48 (BioGRID) [PMID 36607699]; UTP23 (BioGRID) [PMID 33961781]; UTP3 (BioGRID) [PMID 33961781]; VARS1 (BioGRID) [PMID 35831314]; VCAM1 (IntAct/BioGRID) [PMID 19738201, 22623428]; VCL (BIND) [PMID 15163412]; VCP (BioGRID) [PMID 35831314].
RPS19 interacts with VDAC1 (IntAct) [PMID 15047060]; VDAC2 (IntAct/BioGRID) [PMID 15047060, 30021884]; VDAC3 (IntAct) [PMID 15047060]; VHL (IntAct) [PMID 17353931]; VIM (IntAct) [PMID 15047060]; VIRMA (BioGRID) [PMID 29507755]; VRK1 (BioGRID) [PMID 28927264]; WDR5 (BioGRID) [PMID 33022573]; WDR82 (BioGRID) [PMID 24981860]; WWP2 (BioGRID) [PMID 31048545]; YAF2 (BioGRID) [PMID 27684187]; YAP1 (BioGRID) [PMID 31501420]; YBX1 (IntAct/BioGRID) [PMID 15047060, 33961781]; YBX3 (BioGRID) [PMID 33961781]; YTHDC2 (BioGRID) [PMID 33961781]; YTHDF1 (BioGRID) [PMID 33961781]; YY1 (BioGRID) [PMID 24981860]; ZBTB11 (BioGRID) [PMID 33961781]; ZBTB24 (BioGRID) [PMID 33961781]; ZBTB7A (BioGRID) [PMID 26446488]; ZC3H18 (IntAct/BioGRID) [PMID 29298432]; ZC3H8 (BioGRID) [PMID 33961781]; ZC3HAV1 (BioGRID) [PMID 33961781]; ZCCHC3 (BioGRID) [PMID 33961781]; ZCRB1 (BioGRID) [PMID 33961781].
RPS19 interacts with ZFP36L2 (BioGRID) [PMID 29449217]; ZFP90 (BioGRID) [PMID 33961781]; ZFP91 (BioGRID) [PMID 33961781]; ZFR (BioGRID) [PMID 33961781]; ZKSCAN8 (BioGRID) [PMID 33961781]; ZNF16 (BioGRID) [PMID 33961781]; ZNF184 (BioGRID) [PMID 33961781]; ZNF22 (BioGRID) [PMID 33961781]; ZNF275 (BioGRID) [PMID 33961781]; ZNF320 (BioGRID) [PMID 33961781]; ZNF346 (BioGRID) [PMID 33961781]; ZNF354A (BioGRID) [PMID 33961781]; ZNF485 (BioGRID) [PMID 33961781]; ZNF512 (BioGRID) [PMID 33961781]; ZNF574 (BioGRID) [PMID 33961781]; ZNF629 (BioGRID) [PMID 33961781]; ZNF646 (BioGRID) [PMID 33961781]; ZNF668 (BioGRID) [PMID 33961781]; ZNF70 (BioGRID) [PMID 33961781]; ZNF711 (BioGRID) [PMID 33961781]; ZNF768 (BioGRID) [PMID 33961781]; ZNF777 (BioGRID) [PMID 33961781]; ZRANB1 (BioGRID) [PMID 35944360]; ZSCAN25 (BioGRID) [PMID 33961781].
RPS19 is in a complex with FAU (IntAct/CORUM) [PMID 14681386, 14681455, 15883184, 25901680, 30075139]; RACK1 (IntAct) [PMID 14681455, 25901680, 30075139]; RNA18S5 (IntAct) [PMID 14681455, 25901680, 30075139]; RPL10 (CORUM) [PMID 14681386]; RPL10A (CORUM) [PMID 14681386]; RPL11 (CORUM) [PMID 14681386]; RPL12 (CORUM) [PMID 14681386]; RPL13 (CORUM) [PMID 14681386]; RPL13A (CORUM) [PMID 14681386]; RPL14 (CORUM) [PMID 14681386]; RPL15 (CORUM) [PMID 14681386]; RPL17 (CORUM) [PMID 14681386]; RPL18 (CORUM) [PMID 14681386]; RPL18A (CORUM) [PMID 14681386]; RPL19 (CORUM) [PMID 14681386]; RPL21 (CORUM) [PMID 14681386]; RPL22 (CORUM) [PMID 14681386]; RPL23 (CORUM) [PMID 14681386]; RPL23A (CORUM) [PMID 14681386]; RPL24 (CORUM) [PMID 14681386]; RPL26 (CORUM) [PMID 14681386]; RPL27 (CORUM) [PMID 14681386]; RPL27A (CORUM) [PMID 14681386]; RPL28 (CORUM) [PMID 14681386]; RPL29 (CORUM) [PMID 14681386].
RPS19 is in a complex with RPL3 (CORUM) [PMID 14681386]; RPL30 (CORUM) [PMID 14681386]; RPL31 (CORUM) [PMID 14681386]; RPL32 (CORUM) [PMID 14681386]; RPL34 (CORUM) [PMID 14681386]; RPL35 (CORUM) [PMID 14681386]; RPL35A (CORUM) [PMID 14681386]; RPL36 (CORUM) [PMID 14681386]; RPL36A (CORUM) [PMID 14681386]; RPL37 (CORUM) [PMID 14681386]; RPL37A (CORUM) [PMID 14681386]; RPL38 (CORUM) [PMID 14681386]; RPL39 (CORUM) [PMID 14681386]; RPL4 (CORUM) [PMID 14681386]; RPL41 (CORUM) [PMID 14681386]; RPL5 (CORUM) [PMID 14681386]; RPL6 (CORUM) [PMID 14681386]; RPL7 (CORUM) [PMID 14681386]; RPL7A (CORUM) [PMID 14681386]; RPL8 (CORUM) [PMID 14681386]; RPL9 (CORUM) [PMID 14681386]; RPL9P7 (CORUM) [PMID 14681386]; RPL9P8 (CORUM) [PMID 14681386]; RPLP0 (CORUM) [PMID 14681386]; RPLP1 (CORUM) [PMID 14681386].
RPS19 is in a complex with RPLP2 (CORUM) [PMID 14681386]; RPS10 (IntAct/CORUM) [PMID 14681386, 14681455, 15883184, 25901680, 30075139]; RPS11 (IntAct/CORUM) [PMID 14681386, 14681455, 15883184, 25901680, 30075139]; RPS12 (IntAct/CORUM) [PMID 14681386, 14681455, 15883184, 25901680, 30075139]; RPS13 (IntAct/CORUM) [PMID 14681386, 14681455, 15883184, 25901680, 30075139]; RPS14 (IntAct/CORUM) [PMID 14681386, 14681455, 15883184, 25901680, 30075139]; RPS15 (IntAct/CORUM) [PMID 14681386, 14681455, 15883184, 25901680, 30075139]; RPS15A (IntAct/CORUM) [PMID 14681386, 14681455, 15883184, 25901680, 30075139]; RPS16 (IntAct/CORUM) [PMID 14681386, 14681455, 15883184, 25901680, 30075139]; RPS17 (IntAct/CORUM) [PMID 14681386, 14681455, 15883184, 25901680, 30075139]; RPS18 (IntAct/CORUM) [PMID 14681386, 14681455, 15883184, 25901680, 30075139]; RPS2 (IntAct/CORUM) [PMID 14681386, 14681455, 15883184, 25901680, 30075139]; RPS20 (IntAct/CORUM) [PMID 14681386, 14681455, 15883184, 25901680, 30075139]; RPS21 (IntAct/CORUM) [PMID 14681386, 14681455, 15883184, 25901680, 30075139]; RPS23 (IntAct/CORUM) [PMID 14681386, 14681455, 15883184, 25901680, 30075139]; RPS24 (IntAct/CORUM) [PMID 14681386, 14681455, 15883184, 25901680, 30075139]; RPS25 (IntAct/CORUM) [PMID 14681386, 14681455, 15883184, 25901680, 30075139]; RPS26 (IntAct/CORUM) [PMID 14681386, 14681455, 15883184, 25901680, 30075139]; RPS27 (CORUM) [PMID 14681386]; RPS27A (IntAct/CORUM) [PMID 14681386, 14681455, 15883184, 25901680, 30075139]; RPS28 (IntAct/CORUM) [PMID 14681386, 14681455, 15883184, 25901680, 30075139]; RPS29 (IntAct/CORUM) [PMID 14681386, 14681455, 15883184, 25901680, 30075139]; RPS3 (IntAct/CORUM) [PMID 14681386, 14681455, 15883184, 25901680, 30075139]; RPS3A (IntAct/CORUM) [PMID 14681386, 14681455, 15883184, 25901680, 30075139]; RPS4X (CORUM) [PMID 14681386, 15883184].
RPS19 is in a complex with RPS4Y1 (CORUM) [PMID 14681386]; RPS5 (IntAct/CORUM) [PMID 14681386, 14681455, 15883184, 25901680, 30075139]; RPS6 (IntAct/CORUM) [PMID 14681386, 14681455, 15883184, 25901680, 30075139]; RPS7 (IntAct/CORUM) [PMID 14681386, 14681455, 15883184, 25901680, 30075139]; RPS8 (IntAct/CORUM) [PMID 14681386, 14681455, 15883184, 25901680, 30075139]; RPS9 (IntAct/CORUM) [PMID 14681386, 14681455, 15883184, 25901680, 30075139]; RPSA (IntAct/CORUM) [PMID 14681386, 14681455, 15883184, 25901680, 30075139]; UBA52 (CORUM) [PMID 14681386].